# hyperopia

Organism: Mus musculus
Source: Alliance of Genome Resources disease annotations
Evidence codes: IEA electronic annotation

A refractive error that is characterized by rays of light entering the eye parallel to the optic axis are brought to a focus behind the retina, as a result of the eyeball being too short from front to back.

Associated genes (4):
- C1qtnf5 (C1q and tumor necrosis factor related protein 5): implicated via orthology, IEA based on MFRP (Hsa)
- Mfrp (membrane frizzled-related protein): implicated via orthology, IEA based on MFRP (Hsa), mfrp (Dre)
- Myrf (myelin regulatory factor): implicated via orthology, IEA based on MYRF (Hsa)
- Nog (noggin): implicated via orthology, IEA based on NOG (Hsa)

Further genes annotated to more specific terms (7):
Foxl2 Sall4 Colec11 Bmp4 Mafb Chn1 E330023G01Rik

Identifier: DOID:9834
Synonyms: far-sightedness; farsightedness; hypermetropia
Parent terms: is a refractive error
Child terms with annotated genes: tarsal-carpal coalition syndrome (1); strabismus (7)
